Gene list: Adrenocortical_carcinoma_cell_line
Species: Homo sapiens
Database: Enrichr library Jensen TISSUES
Set type: genes or proteins expressed in a tissue or cell type
Resource: http://tissues.jensenlab.org/

Genes (9):
- CYP11A1 (cytochrome P450 family 11 subfamily A member 1)
- CYP11B1 (cytochrome P450 family 11 subfamily B member 1)
- CYP11B2 (cytochrome P450 family 11 subfamily B member 2)
- CYP17A1 (cytochrome P450 family 17 subfamily A member 1)
- CYP19A1 (cytochrome P450 family 19 subfamily A member 1)
- CYP21A2 (cytochrome P450 family 21 subfamily A member 2)
- HMGA1 (high mobility group AT-hook 1)
- MC2R (melanocortin 2 receptor)
- STAR (steroidogenic acute regulatory protein)
